Organism: Schizosaccharomyces pombe
Source: Gene Ontology annotations
Aspect: biological process
Evidence codes: IBA biological aspect of ancestor; IMP mutant phenotype

Genes annotated directly (3):
- nda3 (beta-1 tubulin): involved in, IMP PMID:21856157
- mmb1 (mitochondrial microtubule binder Mmb1): involved in, IMP PMID:21856157
- dnm1 (dynamin-related GTPase Dnm1): involved in, IBA

GO term: intracellular distribution of mitochondria
Any process that establishes the spatial arrangement of mitochondria within the cell.
Identifier: GO:0048312
Synonyms: mitochondria positioning within cell; mitochondrion positioning within cell
Parent terms: is a mitochondrion distribution
